Organism: Homo sapiens
Source: Enrichr library Virus-Host PPI P-HIPSTer 2020
Set type: human proteins that interact, or are predicted to interact, with a virus or viral protein
Resource: http://phipster.org/

Genes (13):
- ATM (ATM serine/threonine kinase)
- BAG3 (BAG cochaperone 3)
- BARD1 (BRCA1 associated RING domain 1)
- BRCA1 (BRCA1 DNA repair associated)
- ECT2 (epithelial cell transforming 2)
- GRB2 (growth factor receptor bound protein 2)
- LIG4 (DNA ligase 4)
- NBN (nibrin)
- PARP1 (poly(ADP-ribose) polymerase 1)
- PAXIP1 (PAX interacting protein 1)
- SRC (SRC proto-oncogene, non-receptor tyrosine kinase)
- STAT1 (signal transducer and activator of transcription 1)
- STAT3 (signal transducer and activator of transcription 3)

Set: Human papillomavirus 155 E6
